extracellular transport
Arabidopsis thaliana, Gene Ontology annotations

The transport of substances that occurs outside cells.

Identifier: GO:0006858
Parent terms: is a transport
Aspect: biological process
Evidence codes: IDA direct assay; IEA electronic annotation

Genes annotated directly (4):
- GRP4 (glycine-rich RNA-binding protein 4): involved in, IDA PMID:31812689; IEA
- GR-RBP2 (glycine-rich RNA-binding protein 2): involved in, IDA PMID:31812689; IEA
- CCR1: involved in, IDA PMID:31812689; IEA
- GRP7 (cold, circadian rhythm, and rna binding 2): involved in, IDA PMID:31812689; IEA
